Highly expressed in Astrocyte
Homo sapiens, miEAA, Cellular miRNAome Highly expressed mature

microRNAs (14):
hsa-let-7a-5p hsa-let-7f-5p hsa-let-7i-5p hsa-miR-100-5p hsa-miR-127-3p hsa-miR-181a-5p hsa-miR-21-5p hsa-miR-22-3p hsa-miR-222-3p hsa-miR-26a-5p hsa-miR-27a-3p hsa-miR-30a-5p hsa-miR-92a-3p hsa-miR-92b-3p
